GO term: negative regulation of defense response to virus
Species: Macaca mulatta
Database: Gene Ontology annotations
Description: Any process that stops, prevents or reduces the rate or extent of antiviral mechanisms, thereby facilitating viral replication.
Identifier: GO:0050687
Synonyms: down regulation of antiviral response; down-regulation of antiviral response; downregulation of antiviral response; negative regulation of antiviral response
Parent terms: is a negative regulation of response to biotic stimulus; is a negative regulation of defense response; is a negative regulation of response to external stimulus; is a regulation of defense response to virus
Regulates: negatively regulates defense response to virus
Child terms with annotated genes: negative regulation of defense response to virus by host (3)
Aspect: biological process
Evidence codes: IEA electronic annotation

Genes annotated directly: involved in, IEA (9):
- ATG12 (autophagy related 12)
- ATG5 (autophagy related 5)
- C1QBP (complement C1q binding protein)
- IFT54 (intraflagellar transport 54)
- ILRUN (inflammation and lipid regulator with UBA-like and NBR1-like domains)
- ITCH (itchy E3 ubiquitin protein ligase)
- PCBP2 (poly(rC) binding protein 2)
- PPM1B (protein phosphatase, Mg2+/Mn2+ dependent 1B)
- RNF26 (ring finger protein 26)

Further genes annotated to more specific terms (3):
MUL1, NT5C2, TARBP2
